immunodeficiency-centromeric instability-facial anomalies syndrome
Danio rerio, Alliance of Genome Resources disease annotations

A syndrome characterized by immunodeficiency, rearrangements in the vicinity of the centromeres of chromosomes 1, 9, and 16 and facial anomalies in most cases.

Identifier: DOID:0090007
Synonyms: centromeric instability, immunodeficiency syndrome; ICF syndrome; immunodeficiency syndrome, variable
Parent terms: is a autosomal recessive disease; is a primary immunodeficiency disease; is a Chromosome Aberrations; is a Craniofacial Abnormalities
Child terms with annotated genes: immunodeficiency-centromeric instability-facial anomalies syndrome 1 (4); immunodeficiency-centromeric instability-facial anomalies syndrome 2 (1); immunodeficiency-centromeric instability-facial anomalies syndrome 3 (1); immunodeficiency-centromeric instability-facial anomalies syndrome 4 (1)
Evidence codes: TAS traceable author statement

Associated genes (1):
- zbtb24 (zinc finger and BTB domain containing 24): implicated, TAS (mk22) PMID:30484769

Further genes annotated to more specific terms (6):
dnmt3ba, hells, dnmt3bb.1, dnmt3bb.2, cdca7a, dnmt3bb.3
